threonine synthase activity
Schizosaccharomyces pombe, Gene Ontology annotations

Catalysis of the reaction: O-phospho-L-homoserine + H2O = L-threonine + phosphate.

Identifier: GO:0004795
Parent terms: is a carbon-oxygen lyase activity, acting on phosphates
Aspect: molecular function
Evidence codes: IBA biological aspect of ancestor; IEA electronic annotation; ISS sequence or structural similarity

Genes annotated directly (1):
- SPOM_SPAC9E9.06C (threonine synthase): enables, IEA; ISS; IBA
